Organism: Homo sapiens
Source: Harmonizome dataset GO Biological Process Annotations 2023
Set type: biological process
Association: gene-biological process associations from curated gene annotations
Measurement: association by literature curation

Genes (297):
RPL38, DARS1, TSPAN33, MRPS33, RBM4, FURIN, MRPL37, RPS9, EIF4A3, ASMT, MRPL10, RPL39, RPS21, DDX17, HARS1, HNRNPA2B1, MRPL18, MRPL12, MRPL55, KPNA4, MRRF, CASP3, DNTTIP2, CASP7, GZMB,
HNRNPU, THOC7, RPS4Y1, RPS15, MRPL41, EXOSC7, HNRNPK, ABCC6, NUP160, MRPS12, MRPL42, RPS8, RPL34, PABPN1, RAE1, ELAVL4, EXOSC8, SMG5, HNRNPUL1, MRPS15, RBMS1, ABCF1, RPL17, DDX19B, PRSS37,
COPS5, SRSF3, RPS3, GSPT1, RPS15A, RPS6, EIF4EBP2, MRPS21, SETX, RPL26, HARS2, MRPS7, RPL3L, CELF2, MAGOH, RBM5, NLRP3, SORL1, ANGPT2, CASP1, RPL27A, MRPL36, NUP85, RPL35, EEF1A1,
RBM39, RPS4X, MRPS5, RPL31, RPL21, NUFIP1, RPL12, AGO2, MRPL11, PABPC4, ADAR, NCBP1, RPL32, YTHDC1, EXOSC3, MRPS16, LMF1, MRPL27, RPL15, DDX54, MRPS11, NXF3, DHX8, SMG1, ZNG1E,
EXOSC1, NCBP3, RPL23A, EXOSC4, RPL18A, RPL29, EEF1A1P5, DDX25, MRPL51, DNAJB11, MRPL43, ADAD2, TASP1, RPS4Y2, TSPAN15, RPL22, HBS1L, HHEX, CASP10, GLE1, TNIP1, RBM8A, THOC1, HNRNPH1, RPS3A,
MRPS18A, RPL5, SNRNP40, MRPS17, DHPS, ADAD1, AGFG1, RPS27, RPL37A, THOC2, RPLP2, MRPS14, RPS11, TFIP11, RPS13, RPS5, MBTPS1, THOC5, MRPL24, XPO1, BICD1, RPL35A, RBM6, MCM3AP, MBTPS2,
RPS24, EXOSC2, NUP107, LMF2, TESC, ALKBH5, FAU, RPL8, WARS1, SARNP, AASDHPPT, SRBD1, SYNCRIP, PRPF4, NUP88, RPS7, NUP214, RBM15B, MRPS18B, RPL13A, RPS25, RPS17, ZAR1L, NXT1, RPS14,
RPL9, RPL10A, RPS23, HSPD1, MPHOSPH10, NXT2, RPL11, MRPL35, RPS6KB2, RPS28, FYTTD1, RPL30, PRPH2, FASTKD2, RPL18, RRBP1, RPSA, DDX20, CHTOP, CASP9, HNRNPL, RPL14, RNGTT, MRPL13, SARS1,
RPL7A, DIS3, ZNF830, RPL10, RPL24, RPLP0, MRPL34, RPS16, UPF2, DUSP11, RPL19, IGF2BP3, RBPMS, FARSB, NOL9, SMG7, EXOSC10, DDX39B, EXOSC6, TSPAN14, ALYREF, RBMS2, ADARB1, RPS18, STUB1,
RPLP1, CASC3, M1AP, MRPL14, MAGOHB, RPL4, NXF2, DEDD2, RPL28, NXF5, ZAR1, GALNT2, TSPAN5, RPS26, RPS19, TGM2, RNASEL, MRPL9, CASP4, XRN2, HNRNPF, EEF1A2, DKC1, RPL41, RBM3,
YARS2, H3C1, NOX4, TPR, MRPL23, THOC6, DUOXA2, THOC3, NCBP2, RPS29, ADARB2, SMG6, MRPS18C, EXOSC9, NOVA1, EXOSC5, FMR1, DIS3L, RPL27, GSPT2, HNRNPH3, DDX39A, MRPL52, CASP8, RPS27A,
UPF1, MRPL3, RPS10, RPL6, ENPP1, MRPL28, HNRNPD, NUP133, RPL36AL, GOLPH3, RPS20, RPL7, EIF4G1, MRPS6, RPL3, RPL36, ATXN1, NXF1, GZMA, RPL13, RPL37, RPS2

Gene list: gene expression
The process in which a gene's sequence is converted into a mature gene product or products (proteins or RNA). This includes the production of an RNA transcript as well as any processing to produce a mature RNA product or an mRNA (for protein-coding genes) and the translation of that mRNA into protein. Some protein processing events may be included when they are required to form an active form of a product from an inactive precursor form. (Gene Ontology, GO_0010467)
Link: http://amigo.geneontology.org/amigo/term/GO_0010467
